Organism: Arabidopsis thaliana
Source: Gene Ontology annotations
Aspect: biological process
Evidence codes: IBA biological aspect of ancestor; IDA direct assay; IEA electronic annotation

Genes annotated directly (2):
- TSK (tetratricopeptide repeat (TPR)-containing protein): involved in, IDA PMID:35298257
- AT3G02820 (zinc knuckle (CCHC-type) family protein): involved in, IEA

Genes annotated directly: involved in, IBA (4):
AT1G78790, AT5G50930, EME1A, EME1B

Further genes annotated to more specific terms (4):
emb2411, RAD51, CHR18, AT5G07810

GO term: replication fork processing
The process in which a DNA replication fork that has stalled is restored to a functional state and replication is restarted. The stalling may be due to DNA damage, DNA secondary structure, bound proteins, dNTP shortage, or other causes.
Identifier: GO:0031297
Synonyms: collapsed replication fork processing; recovery from replication fork arrest; recovery from replication fork stalling
Parent terms: is a DNA-templated DNA replication maintenance of fidelity
Child terms with annotated genes: replication fork reversal (3); mitotic recombination-dependent replication fork processing (1)
